nicotinic
Homo sapiens, Harmonizome dataset GeneRIF Biological Term Annotations

Set type: biological term
Association: gene-biological term associations from literature-supported statements describing functions of genes
Measurement: association by literature curation

Genes (49):
CD38, GABRA1, CETP, CHRNB1, CHRNG, UBQLN1, GABRB2, CHRNA3, CHRNB4, CAV1, CDH2, DRD1, CHRFAM7A, GLRA1, TP53, CHRNB2, ROCK1, VSNL1, CHRNA2, CHRNA9, NAPRT, HCAR3, CHRNA4, CHRM1, SLURP1,
HSPA5, DRD2, HTR3A, GABRG2, NEUROD1, JAK2, CHRNA6, PSEN1, CHRNA5, CHRNB3, CHRNA7, GABRA5, PNMT, CANX, HCAR2, PDIA3, TPCN1, NAMPT, VCAM1, ITGA2, ID1, APP, STAT3, RIC3
